Organism: Homo sapiens
Source: ChEA3 tissue library, cervix
Content: genes co-expressed with the factor in samples of this tissue

Co-expressed genes (300):
MAP1S, NR1H2, RP11-540D14.8, RARA, GATA2, JUND, IRS2, ARRDC2, REXO1, MAP2K7, WFIKKN1, MED25, RAVER1, SAP25, ZNF628, FBRS, TSC22D4, NR1D1, ATG4D, MKNK2, RIN1, RAB40C, RASSF7, DCAF15, SYNGR2,
TNK1, LFNG, BTBD2, KDM6B, CCDC154, FBRSL1, ZBTB7B, TICAM1, ZNF653, CAMSAP3, RNF126, BGLAP, LYPD3, CDC42EP4, PWWP2B, GRB7, ZNF598, CAPN15, RP11-603B24.2, GRIN2D, MIDN, RNPEPL1, TRPM2, RAB11B, SCAF1,
PNPLA2, SPACDR, ZYX, CDC34, ZNF579, IER5L, STX1A, IRF2BP1, RFX1, NR2F6, ARHGDIA, METTL26, CBX4, MATK, TRIP6, SIRT6, LRP3, SSBP4, LRCH4, CSNK1G2, ABTB1, SOX18, MSLNL, CPTP, DOT1L,
GZMM, CBX8, PRR14, HSD3B7, ABCD1, ELL, ARL8A, PIM3, SF3A2, PDE6G, ZNF296, SLC25A22, HEY2, DUSP8, TFEB, AXIN1, FAM174C, ZNRF2P1, TNFRSF1A, CYP2S1, ERF, TMEM259, MNX1, UNC119, ZNF282,
ZNF385A, GJC2, TMC6, SNAPC2, OTX1, PRR12, CORO1B, PPP1R12C, JUNB, BARX1, NSMF, NFKBIL1, DMTN, DVL1, AC112497.1, CASKIN2, SMAD7, PDLIM7, NLRX1, STRN4, CYBA, CDT1, SNX8, RHBDL1, RNF44,
ID1, ADAMTSL5, UBALD1, EPOP, ADAT3, SPSB3, HPCAL1, RP11-45M22.4, CEBPD, KRT83, MAP3K10, PIM1, SBNO2, DDA1, FAM222A, BICRA, ADM5, SLC10A3, PTPN23, DDX54, CORO7, AMH, BRAT1, DOHH, PHETA1,
FLYWCH1, SH2B2, LTK, CTU1, BCL9L, UBALD2, EPS8L2, TRADD, S1PR4, TESK1, PLIN3, BBC3, EFNA3, DAPK3, TRIM29, DUSP9, ZC3H3, TRABD, WBP2, R3HDM4, KLF16, ABTB2, SIPA1, PPP1R35, FKBP8,
MBD6, PRMT2IP, VPS37C, CLIC3, PITPNM1, ACADS, TMUB1, GMEB2, LDHD, LLNLR-304A6.2, BAX, RPL18, MAPK7, OGFR, TLX3, BAG6, PRSS41, CDKN1A, PPP6R1, GUK1, GPX1, IER3, RHOT2, DOK4, INPP5E,
SLC75A1, FOSL2, REPIN1, MOB2, SHD, KCNK7, CACTIN, INTS15, NHLRC4, TWF2, AC010646.3, RAB11FIP5, ZNF837, FRS3, UBQLN4P1, DUSP7, MRPL4, EEIG1, MRPL38, GNA11, FCHO1, IKBKE, SLC34A3, ADM, ZNF787,
DEAF1, PDGFB, LTBR, CDKN1B, CSK, POLD1, TSPO, XXBAC-BPG246D15.9, SLC25A39, RTN4RL2, MIF, RP1-169K13.3, RAP2CP1, SPATC1L, ELF4, FSCN1, HSPBP1, RP11-80H5.5, SH3GL1, SIN3B, RP11-736N17.11, PIM2, PIP5K1C, CRTC2, SDHAF1,
NACC1, SAMD1, POLR2J, HGS, XAB2, WDR18, GPRC5C, ZNF672, RAB5C, SACK1G, MLST8, ATXN7L3, FIZ1, SCAMP2, CHMP1A, FNDC11, CTU2, PCSK4, PEMT, KMT5C, SETD1A, PGAP6, EFNA2, MCRIP2P1, JUP,
SSTR5, ZG16B, RP1-4G17.5, SCO2, CDR2L, HIC2, ZNF865, HYAL3, ZMIZ2, C1QTNF12, GRIN1, KRTAP5-1, NYAP1, KMT2B, FOXF2, EGFL7, SOX13, GNMT, GRIN3B, KEAP1, AP5Z1, ARHGAP4, GORASP1, CAPN11, TEAD4

Transcription factor: KLF4 (KLF transcription factor 4)
